# alcoholic liver cirrhosis

Organism: Homo sapiens
Source: DISEASES (Jensen lab), experiments channel; confidence from 1 to 5

FIBROSIS of the hepatic parenchyma due to chronic excess ALCOHOL DRINKING.

Genes annotated directly: confidence 1, TIGA (39):
- LENG1 (leukocyte receptor cluster member 1)
- SERPINA10 (serpin family A member 10)
- LILRA6 (leukocyte immunoglobulin like receptor A6)
- CILP2 (cartilage intermediate layer protein 2)
- LILRB5 (leukocyte immunoglobulin like receptor B5)
- PPP4R4 (protein phosphatase 4 regulatory subunit 4)
- TMC4 (transmembrane channel like 4)
- TSSK6 (testis specific serine kinase 6)
- ZNF101 (zinc finger protein 101)
- CNOT3 (CCR4-NOT transcription complex subunit 3)
- NDUFA3 (NADH:ubiquinone oxidoreductase subunit A3)
- MAU2 (MAU2 sister chromatid cohesion factor)
- SERPINA11 (serpin family A member 11)
- RFXANK (regulatory factor X associated ankyrin containing protein)
- NDUFA13 (NADH:ubiquinone oxidoreductase subunit A13)
- NR2C2AP (nuclear receptor 2C2 associated protein)
- ATP13A1 (ATPase 13A1)
- KLHL8 (kelch like family member 8)
- YJEFN3 (YjeF N-terminal domain containing 3)
- LILRB3 (leukocyte immunoglobulin like receptor B3)
- SERPINA9 (serpin family A member 9)
- SERPINA6 (serpin family A member 6)
- TARM1 (T cell-interacting, activating receptor on myeloid cells 1)
- PBX4 (PBX homeobox 4)
- GMIP (GEM interacting protein)
- PRPF31 (pre-mRNA processing factor 31)
- TSEN34 (tRNA splicing endonuclease subunit 34)
- HSD17B11 (hydroxysteroid 17-beta dehydrogenase 11)
- HAPLN4 (hyaluronan and proteoglycan link protein 4)
- TM6SF2 (transmembrane 6 superfamily member 2)
- MBOAT7 (membrane bound acylglycerophosphatidylinositol O-acyltransferase MBOAT7)
- HSD17B13 (hydroxysteroid 17-beta dehydrogenase 13)
- SERPINA1 (serpin family A member 1)
- SUGP1 (SURP and G-patch domain containing 1)
- LPAR2 (lysophosphatidic acid receptor 2)
- NCAN (neurocan)
- RPS9 (ribosomal protein S9)
- TFPT (TCF3 fusion partner)
- OSCAR (osteoclast associated Ig-like receptor)

Genes annotated directly: confidence 2, TIGA (6):
PNPLA5, PNPLA3, GATAD2A, SAMM50, PARVB, SULT4A1

Identifier: DOID:14018
Synonyms: Alcoholic Cirrhosis; alcoholic cirrhosis of liver; alcoholic hepatic cirrhosis; Laennec's cirrhosis; Laennec's cirrhosis, alcoholic; portal cirrhosis
Parent terms: is a alcohol-associated liver disease; is a liver cirrhosis
